RXF393
Homo sapiens, Harmonizome dataset COSMIC Cell Line Gene Mutation Profiles

Renal cancer cell line. (BRENDA Tissue and Enzyme Source Ontology, BTO_0004207)

Set type: cell line
Association: gene-cell line associations by mutation of gene in cell line
Measurement: gene mutation by data aggregation

Genes (302):
AARS2, ABCA8, ABCB1, ABHD14B, ACAA2, ACCSL, ACOT8, ADAMTS4, ADGRB1, ADGRG6, ADGRV1, AGL, AGO4, AKAP8L, AKAP9, ANKRD36, ANKRD55, ANKS1A, ANKS1B, ANO1, ANO2, AOX1, APBB2, APLP2, ARHGEF10L,
ARID3B, ARL2BP, ARSH, ASIC3, ASTE1, ATG4C, AUTS2, BLOC1S1, CACNA1B, CACNA1H, CACNA2D4, CASP2, CCDC9, CCNA1, CCNB3, CD82, CD84, CDAN1, CDC14A, CDK11B, CDON, CENPF, CENPL, CEP126, CEP85L,
CEP95, CER1, CHAMP1, CHST3, CLTC, CNGB3, CNTNAP2, COG5, COG8, COL16A1, COL5A3, COQ8B, CORO1B, CPLANE2, CRYBG2, CSPG4, CTRC, CTSE, CYP2C19, CYP2D6, CYP2F1, CYP3A5, DACT2, DDX39B, DDX51,
DECR2, DENND4B, DHX34, DLGAP5, DNAH7, DOCK5, DPP7, DPP9, DRC8, DYNC1H1, ELOA2, ELOA3P, ELP4, EME2, ENPEP, ENPP5, ENTREP3, EP300, EPHA1, ESYT2, FAM86B1, FAT1, FAT2, FBXL13, FBXL17,
FCGR2B, FGFR4, FLYWCH1, FMN2, FREM2, FUT2, GATA3, GATB, GDAP1L1, GDF15, GFI1B, GLRA3, GPHN, GPR39, HCN3, HHLA1, HIBADH, HIBCH, HKDC1, HMGA1, HNRNPLL, HP1BP3, HS6ST3, HTR1A, HTT,
ICE2, IL20RB, INPP1, INPP4A, INTS1, ITGB4, ITIH2, JMJD8, KCTD8, KDR, KGD4, KIAA1671, KIF23, KISS1R, KLF12, KLF8, KNTC1, KRAS, KRTAP10-6, L1TD1, LANCL3, LCAT, LHX3, LOXHD1, LRRC41,
LRRC7, LRTM2, LTN1, MAD2L1, MAN2B1, MDC1, MED12L, MED13, MEGF8, METTL22, MIER1, MIGA1, MIS18A, MITD1, MMD2, MMP1, MOGAT2, MRPS6, MSX1, MTMR7, MTUS2, MUC16, MUC17, MYO1B, NACA,
NCOR2, NEB, NEUROD2, NIT1, NOP10, NPFF, NPNT, NTRK3, OR4C13, OR51J1, OR51V1, OR8K1, ORM2, PCDH9, PDIA4, PDZRN3, PIGN, PIK3C2G, PIM2, PLA2G4F, PLB1, PLCH2, PLCL1, POLD1, POLDIP3,
POM121, POTEI, PPP1R3A, PRB2, PRCP, PRR12, PRSS8, PTGIS, PTPN12, RAD21L1, RAD23B, RALGAPA1, RELB, RET, RGPD4, RGS22, RHBDF1, RHBG, RIMS3, RINT1, RP1L1, RPAP1, RPS25, RTEL1, RYR2,
SCAF4, SDSL, SELPLG, SERPINB7, SERPINE1, SIGLEC1, SLC22A6, SLC25A51, SLC26A3, SLC26A5, SLC30A1, SLC30A10, SLC6A13, SLCO1C1, SLMAP, SNAP29, SNX14, SOAT2, SPDYE6, SPEF2, SPHKAP, SPIRE1, SREBF1, SRRM1, SSC5D,
STAC3, SYCP2, SYCP2L, SYNGR4, SYTL2, SZT2, TAMALIN, TBC1D14, TBX2, TDRD7, TECTA, TELO2, TESK2, TEX264, TGM5, THBS4, TMEM106B, TMEM108, TMEM187, TMEM61, TNXB, TOP3A, TP53, TRAF6, TRIM10,
TRIP6, TRMT44, TTN, TUFM, TYK2, USP48, VIPAS39, WDFY3, WDR1, WDR35, XIRP1, ZCWPW1, ZDHHC18, ZDHHC8, ZFAT, ZFP42, ZNF225, ZNF256, ZNF276, ZNF333, ZNF500, ZNF599, ZNF667, ZNF730, ZNRF3,
ZSCAN5DP, ZYG11A
